Compound: Fisetin
Species: Homo sapiens
Database: DSigDB
Evidence: PubChem bioassay activity

Targets (13):
- ALOX12 (arachidonate 12-lipoxygenase, 12S type): Potency 15.8489 uM
- ALOX15 (arachidonate 15-lipoxygenase): Potency 1.9953 uM; Potency 5.0119 uM
- CSNK1G2 (casein kinase 1 gamma 2)
- CYP1A2 (cytochrome P450 family 1 subfamily A member 2)
- CYP2C9 (cytochrome P450 family 2 subfamily C member 9): Potency 19.9526 uM
- CYP3A4 (cytochrome P450 family 3 subfamily A member 4): Potency 39.8107 uM
- MAP3K5 (mitogen-activated protein kinase kinase kinase 5)
- MAPK1 (mitogen-activated protein kinase 1): Potency 12.5893 uM
- MAPT (microtubule associated protein tau): Potency 5.0119 uM
- PIM2 (Pim-2 proto-oncogene, serine/threonine kinase)
- POLK (DNA polymerase kappa): Potency 0.3981 uM; Potency 0.5623 uM
- STK16 (serine/threonine kinase 16)
- TDP1 (tyrosyl-DNA phosphodiesterase 1): Potency 5.9569 uM; Potency 6.6838 uM
